Organism: Homo sapiens
Source: Harmonizome dataset DisGeNET Gene-Disease Associations
Set type: disease
Association: gene-disease associations curated from genetic association studies
Measurement: genetic association by data aggregation from genome-wide association and other genetic association studies

Genes (12):
- AHR (aryl hydrocarbon receptor)
- CABIN1 (calcineurin binding protein 1)
- CD68 (CD68 molecule)
- CXCL10 (C-X-C motif chemokine ligand 10)
- EGF (epidermal growth factor)
- ELAVL2 (ELAV like RNA binding protein 2)
- GDE1 (glycerophosphodiester phosphodiesterase 1)
- GZMB (granzyme B)
- HLA-E (major histocompatibility complex, class I, E)
- PTPRC (protein tyrosine phosphatase receptor type C)
- STAT1 (signal transducer and activator of transcription 1)
- TYR (tyrosinase)

Gene set: Bk Virus Nephropathy
Link: https://www.disgenet.org/browser/0/1/0/C1697878
